Gene set: PMC2924816__F1
Species: Homo sapiens
Database: Harmonizome dataset PFOCR Pathway Figure Associations 2024
Description: Quantification of Beta-Catenin Signaling Components in Colon Cancer Cell Lines, Tissue Sections, and Microdissected Tumor Cells using Reaction Monitoring Mass Spectrometry (Pathway Figure Optical Character Recognition, )
Study: PMC2924816
Link: https://pfocr.wikipathways.org/figures/PMC2924816__F1.html
Set type: pathway
Association: protein-pathway associations extracted from figures in published literature
Measurement: association by literature curation

Genes (11):
APC, AXIN1, AXIN2, CAT, CCND1, CD44, CDH1, CSNK2A1, CTNNB1, GSK3B, MMP7
